# PMC8046804-41467 2021 22478 MOESM11 ESM.xlsx-Del AA-TCGA-Unnamed 38 TEAD1

Organism: Homo sapiens
Source: Enrichr library Rummagene transcription factors
Set type: gene sets mined from supplementary tables of open-access papers
Resource: https://rummagene.com/

Genes (403):
ABHD14A, ABHD14B, ABHD5, ACAA1, ACTR8, ACVR2B, ACY1, ALAS1, ALS2CL, AMIGO3, AMT, ANKRD28, ANO10, APEH, APPL1, ARF4, ARHGEF3, ARIH2, ARL8B, ARPC4, ARPP21, ASB14, ATG7, ATP2B2, ATRIP,
AZI2, BAP1, BHLHE40, BRK1, BRPF1, BSN, BTD, CACNA1D, CACNA2D2, CACNA2D3, CAMK1, CAMKV, CAMP, CAND2, CAPN7, CAV3, CCDC12, CCDC13, CCDC174, CCDC51, CCDC66, CCDC71, CCK, CCR1, CCR2,
CCR3, CCR4, CCR5, CCR8, CCR9, CCRL2, CDC25A, CDCP1, CDHR4, CELSR3, CHCHD4, CHDH, CHL1, CIDEC, CISH, CLASP2, CLEC3B, CMC1, CMTM6, CMTM7, CMTM8, CNOT10, CNTN4, CNTN6, COL7A1,
COLQ, CPNE9, CRBN, CRELD1, CRTAP, CSPG5, CSRNP1, CTDSPL, CTNNB1, CX3CR1, CXCR6, CYB561D2, CYP8B1, DAG1, DALRD3, DAZ1, DAZ2, DAZ3, DAZ4, DAZL, DCAF1, DCLK3, DCP1A, DENND6A, DHX30,
DLEC1, DNAH1, DNAH12, DOCK3, DPH3, DPH3P1, DUSP7, DYNC1LI1, EAF1, EDEM1, EFHB, EIF1B, ELP6, EMC3, ENTPD3, EOMES, EPM2AIP1, ERC2, EXOG, EXOSC7, FANCD2, FANCD2OS, FBLN2, FBXL2, FBXW12,
FGD5, FLNB, FYCO1, GADL1, GALNT15, GASK1A, GHRL, GLB1, GLT8D1, GLYCTK, GMPPB, GNAI2, GNAT1, GNL3, GOLGA4, GORASP1, GPD1L, GPR62, GPX1, GRIP2, GRM2, GRM7, HACL1, HDAC11, HEMK1,
HESX1, HHATL, HIGD1A, HRH1, HYAL1, HYAL2, HYAL3, IFRD2, IHO1, IL17RB, IL17RC, IL17RD, IL17RE, IL5RA, IMPDH2, INKA1, IP6K1, IP6K2, IQCF1, IQCF5, IQCF6, IQSEC1, IRAK2, ITGA9, ITIH1,
ITIH3, ITIH4, ITPR1, JAGN1, KAT2B, KCNH8, KIAA1143, KIF15, KIF9, KLHDC8B, KLHL18, KLHL40, LAMB2, LARS2, LHFPL4, LIMD1, LMCD1, LRRC2, LRRC3B, LRRFIP2, LRRN1, LRTM1, LSM3, LSMEM2, LTF,
LYZL4, LZTFL1, MANF, MAP4, MAPKAPK3, METTL6, MKRN2, MLH1, MOBP, MON1A, MRPS25, MST1, MST1L, MST1R, MTMR14, MUSTN1, MYD88, MYL3, MYRIP, NBEAL2, NCKIPSD, NDUFAF3, NEK10, NEK4, NGLY1,
NICN1, NISCH, NKIRAS1, NKTR, NME6, NPRL2, NR1D2, NR2C2, NT5DC2, NUP210, OGG1, OSBPL10, OXNAD1, OXSM, OXSR1, OXTR, P4HTM, PARP3, PBRM1, PCBP4, PDCD6IP, PDE12, PFKFB4, PHF7, PLCD1,
PLCL2, PLXNB1, POC1A, POMGNT2, PP2D1, PPARG, PPM1M, PRKAR2A, PRKCD, PRRT3, PRSS50, PTH1R, PTPN23, QRICH1, RAB5A, RAD18, RAD54L2, RAF1, RARB, RASSF1, RBM15B, RBM5, RBM6, RBMS3, RBSN,
RFT1, RFTN1, RHOA, RNF123, RPL14, RPL15, RPL29, RPL32, RPSA, RPSA2, RPUSD3, RRP9, RTP3, SACM1L, SATB1, SCAP, SCN10A, SCN11A, SCN5A, SEC13, SEC22C, SELENOK, SEMA3B, SEMA3F, SEMA3G,
SETD2, SETD5, SETMAR, SFMBT1, SGO1, SH3BP5, SHISA5, SLC22A13, SLC22A14, SLC25A20, SLC25A38, SLC26A6, SLC38A3, SLC4A7, SLC6A1, SLC6A11, SLC6A20, SLC6A6, SLMAP, SMARCC1, SNRK, SPCS1, SPINK8, SRGAP3, SS18L2,
SSUH2, STAB1, STAC, STIMATE, STT3B, SUMF1, SUSD5, SYN2, TADA3, TAMM41, TASOR, TATDN2, TBC1D5, TCAIM, TCTA, TEX264, TGFBR2, TGM4, THRB, THUMPD3, TIMP4, TKT, TLR9, TMA7, TMA7B,
TMEM115, TMEM158, TMEM40, TMEM42, TMEM43, TMEM89, TMIE, TMPPE, TNNC1, TOP2B, TOPAZ1, TRAIP, TRAK1, TRANK1, TREX1, TRIM71, TRNT1, TSEN2, TTC21A, TTLL3, TUSC2, TWF2, UBA7, UBE2E1, UBE2E2,
UBP1, UCN2, ULK4, UQCC5, UQCRC1, USP19, USP4, VGLL4, VHL, VILL, VIPR1, WDR48, WDR6, WDR82, WNT5A, WNT7A, XCR1, XIRP1, XPC, XYLB, ZBTB47, ZCWPW2, ZDHHC3, ZKSCAN7, ZMYND10,
ZNF35, ZNF445, ZNF852

Study: PMC8046804
